Organism: Drosophila melanogaster
Source: FlyBase phenotype annotations (phenotypic class, or the anatomical structure affected)

Genes whose perturbation gives this phenotype (3):
- Targ (Tarag): Targ<MB08536> PMID:34107298
- CG32547 (uncharacterized protein): GulpR<f06408> PMID:41385596
- PGRP-LC (Peptidoglycan recognition protein LC): PGRP-LC<ΔE> PMID:34107298

Further genes annotated to more specific terms (1):
Sox21a

Phenotype: adult anterior midgut
Broad subdivision of the midgut. This is the anteriormost of the three traditional sections (anterior, middle and posterior) and has a neutral pH.
Identifier: FBbt:00047154
Parent terms: is a adult midgut region
Child terms with annotated genes: adult anterior midgut epithelium (1)
